Smurf2 (SMAD specific E3 ubiquitin protein ligase 2)
Mus musculus, RegNetwork

Targets (29):
Csf1r Dvl1 Dvl2 Egfr Erbb3 Erbb4 Fgfr2 Fgfr3 Fgfr4 Flt1 Igf1r Kdr Kit Met Nkd2 Ntrk1 Pard6a Pdgfra Pklr Prok2 Rac1 Ret Skil Smad6 Smad7
Smurf1 Tgfbr1 Tgfbr2 Trp53bp1
